GO term: meiotic metaphase I homologous chromosome alignment
Species: Caenorhabditis elegans
Database: Gene Ontology annotations
Description: A cell cycle process whereby homlogous chromosomes are positioned in a specific order and orientation at the metaphase plate (spindle equator) by the spindle machinery and centromere/kinetochore arrangement during meiosis I chromosome segregation. This alignment ensures that each daughter cell will receive the correct number of chromosomes during cell division.
Identifier: GO:0043060
Synonyms: meiotic metaphase I chromosome alignment
Parent terms: is a meiotic metaphase chromosome alignment; part of homologous chromosome segregation
Aspect: biological process
Evidence codes: IMP mutant phenotype

Genes annotated directly (2):
- gei-17 (E3 SUMO-protein ligase gei-17): involved in, IMP PMID:27939944
- knl-1 (Outer kinetochore KNL1 complex subunit knl-1): involved in, IMP (occurs in oocyte) PMID:20729837
